# meiotic cohesin complex

Organism: Gallus gallus
Source: Gene Ontology annotations
Aspect: cellular component
Evidence codes: IBA biological aspect of ancestor; IEA electronic annotation

A cohesin complex that mediates sister chromatid cohesion during meiosis; has a subunit composition distinct from that of the mitotic cohesin complex.

Genes annotated directly (4):
- RAD21 (RAD21 cohesin complex component): part of, IBA
- RAD21L1 (RAD21 cohesin complex component like 1): part of, IBA; IEA
- SMC3 (structural maintenance of chromosomes 3): part of, IEA
- SMC1B (structural maintenance of chromosomes 1B): part of, IBA; IEA

Identifier: GO:0030893
Parent terms: is a cohesin complex
